Organism: Gallus gallus
Source: Gene Ontology annotations
Aspect: cellular component
Evidence codes: IEA electronic annotation

Genes annotated directly (1):
- BCL2 (BCL2 apoptosis regulator): part of, IEA

GO term: BCL-2 complex
A homodimeric protein complex consisting of BCL-2, a member of the Bcl-2 family of anti- and proapoptotic regulators.
Identifier: GO:0097148
Parent terms: is a Bcl-2 family protein complex
